Set: TG(14:1(9Z)/o-18:0/20:3n6)
Species: Homo sapiens
Database: Harmonizome dataset HMDB Metabolites of Enzymes
Link: http://www.hmdb.ca/metabolites/HMDB48402
Set type: metabolite
Association: protein-metabolite associations by manual literature curation
Measurement: association by literature curation

Genes (34):
- APOA1 (apolipoprotein A1)
- APOA4 (apolipoprotein A4)
- APOA5 (apolipoprotein A5)
- APOB (apolipoprotein B)
- APOC3 (apolipoprotein C3)
- APOE (apolipoprotein E)
- CD36 (CD36 molecule (CD36 blood group))
- CEL (carboxyl ester lipase)
- CES1 (carboxylesterase 1)
- CETP (cholesteryl ester transfer protein)
- CPT1A (carnitine palmitoyltransferase 1A)
- CPT1B (carnitine palmitoyltransferase 1B)
- CPT2 (carnitine palmitoyltransferase 2)
- DGAT1 (diacylglycerol O-acyltransferase 1)
- DGAT2 (diacylglycerol O-acyltransferase 2)
- LIPA (lipase A, lysosomal acid type)
- LIPC (lipase C, hepatic type)
- LIPE (lipase E, hormone sensitive type)
- LIPF (lipase F, gastric type)
- LIPG (lipase G, endothelial type)
- LPL (lipoprotein lipase)
- MGLL (monoglyceride lipase)
- MOGAT1 (monoacylglycerol O-acyltransferase 1)
- MOGAT2 (monoacylglycerol O-acyltransferase 2)
- MOGAT3 (monoacylglycerol O-acyltransferase 3)
- MTTP (microsomal triglyceride transfer protein)
- P4HB (prolyl 4-hydroxylase subunit beta)
- PLB1 (phospholipase B1)
- PNLIP (pancreatic lipase)
- PNLIPRP1 (pancreatic lipase related protein 1)
- PNLIPRP2 (pancreatic lipase related protein 2 (gene/pseudogene))
- PNPLA3 (patatin like domain 3, 1-acylglycerol-3-phosphate O-acyltransferase)
- PNPLA4 (patatin like domain 4, phospholipase and triacylglycerol lipase)
- SLC27A1 (solute carrier family 27 member 1)
